Organism: Mus musculus
Source: Gene Ontology annotations
Aspect: biological process
Evidence codes: IDA direct assay; NAS non-traceable author statement

Genes annotated directly (4):
- Anxa2 (annexin A2): involved in, NAS PMID:22940583
- Casp7 (caspase 7): acts upstream of, IDA PMID:35705808
- S100a10 (S100 calcium binding protein A10 (calpactin)): involved in, NAS PMID:22940583
- Ahnak (AHNAK nucleoprotein): involved in, NAS PMID:22940583

Complexes and other annotated entities (2):
- AHNAK - Annexin A2 - S100-A10 complex: involved in, NAS PMID:22940583
- Annexin A2 - S100-A10 complex: involved in, NAS PMID:22940583

GO term: positive regulation of plasma membrane repair
Any process that activates or increases the frequency, rate or extent of plasma membrane repair.
Identifier: GO:1905686
Synonyms: up regulation of plasma membrane repair; up-regulation of plasma membrane repair; upregulation of plasma membrane repair
Parent terms: is a positive regulation of cellular component organization; is a regulation of plasma membrane repair
Regulates: positively regulates plasma membrane repair
